# cardiac vascular smooth muscle cell differentiation

Organism: Rattus norvegicus
Source: Gene Ontology annotations
Aspect: biological process
Evidence codes: IDA direct assay; IEA electronic annotation; ISO sequence orthology

The process in which a relatively unspecialized cell acquires specialized features of a cardiac vascular smooth muscle cell. A cardiac vascular smooth muscle cell covers the heart vasculature and lacks transverse striations in its constituent fibers.

Genes annotated directly (6):
- Gata6 (GATA binding protein 6): involved in, ISO
- Mesp1 (mesoderm posterior bHLH transcription factor 1): involved in, IEA; ISO
- Mir143 (microRNA 143): acts upstream of or within, ISO
- Mir145 (microRNA 145): acts upstream of or within, ISO
- Myocd (myocardin): involved in, IDA PMID:16151017
- Srf (serum response factor): acts upstream of or within, ISO

Further genes annotated to more specific terms (3):
- Hey2 (hes-related family bHLH transcription factor with YRPW motif 2)
- Notch1 (notch receptor 1)
- Vegfa (vascular endothelial growth factor A)

Identifier: GO:0060947
Synonyms: heart vascular smooth muscle cell differentiation
Parent terms: is a cardiocyte differentiation; is a vascular associated smooth muscle cell differentiation; part of coronary vasculature development
Child terms with annotated genes: cardiac vascular smooth muscle cell development (3)
